Organism: Pseudomonas aeruginosa PAO1
Source: Gene Ontology annotations
Aspect: molecular function
Evidence codes: IBA biological aspect of ancestor

Genes annotated directly (3):
- PA0313 (L-cysteine ABC transporter protein YecS): enables, IBA
- PA1257 (amino acid ABC transporter permease): enables, IBA
- PA1258 (ABC transporter permease): enables, IBA

GO term: L-cystine transmembrane transporter activity
Enables the transfer of L-cystine from one side of a membrane to the other.
Identifier: GO:0015184
Parent terms: is a sulfur amino acid transmembrane transporter activity; is a L-amino acid transmembrane transporter activity; is a modified amino acid transmembrane transporter activity
